# epidermolysis bullosa dystrophica

Organism: Homo sapiens
Source: Rat Genome Database disease ontology annotations
Evidence codes: EXP inferred from experiment; IAGP association of genotype and phenotype; IEP expression pattern

An epidermolysis bullosa that is characterized by formation of recurrent blisters secondary to minor trauma in the skin and mucosa, especially in the hands, feet, knees, and elbows, and has material basis in mutation in COL7A1 gene, which encodes a protein that assists assembly of type VII collagen.

Genes annotated directly (3):
- COL7A1 (collagen type VII alpha 1 chain): EXP from CTD PMID:32947957; IAGP from ClinVar; IAGP from OMIM; 79 more | susceptibility, IAGP PMID:8275094
- IGFBP3 (insulin like growth factor binding protein 3): IEP PMID:15140235
- MMP1 (matrix metallopeptidase 1): IAGP from ClinVar PMID:25741868 | severity, IAGP PMID:18030675

Further genes annotated to more specific terms (4):
EPN3 GRIP1 LAMB3 PKP1

Identifier: DOID:4959
Synonyms: dystrophic epidermolysis bullosa; dystrophic epidermolysis bullosas; EBR1; RDEB
Parent terms: is a epidermolysis bullosa; is a collagen disease
Child terms with annotated genes: recessive dystrophic epidermolysis bullosa (4); autosomal dominant dystrophic epidermolysis bullosa (1); pretibial dystrophic epidermolysis bullosa (3); transient bullous dermolysis of the newborn (1); Epidermolysis Bullosa Dystrophica, Autosomal Recessive, Localisata Variant (1); Epidermolysis Bullosa Pruriginosa (1)
